Organism: Rattus norvegicus
Source: Reactome, Enrichment Map gene sets
Note: members projected from human orthologs

Genes (48):
- Adrm1 (ADRM1 26S proteasome ubiquitin receptor)
- Ccnb1 (cyclin B1)
- Ccnb2 (cyclin B2)
- Ccnb2-ps2 (cyclin B2, pseudogene 2)
- Cdk1 (cyclin-dependent kinase 1)
- Cdkn1a (cyclin-dependent kinase inhibitor 1A)
- Fkbpl (FKBP prolyl isomerase like)
- Gtse1 (G-2 and S-phase expressed 1)
- Hsp90aa1 (heat shock protein 90 alpha family class A member 1)
- Hsp90ab1 (heat shock protein 90 alpha family class B member 1)
- Mapre1 (microtubule-associated protein, RP/EB family, member 1)
- Plk1 (polo-like kinase 1)
- Psma1 (proteasome 20S subunit alpha 1)
- Psma2 (proteasome 20S subunit alpha 2)
- Psma3 (proteasome 20S subunit alpha 3)
- Psma4 (proteasome 20S subunit alpha 4)
- Psma5 (proteasome 20S subunit alpha 5)
- Psma6 (proteasome 20S subunit alpha 6)
- Psma7 (proteasome 20S subunit alpha 7)
- Psmb1 (proteasome 20S subunit beta 1)
- Psmb2 (proteasome 20S subunit beta 2)
- Psmb3 (proteasome 20S subunit beta 3)
- Psmb4 (proteasome 20S subunit beta 4)
- Psmb5 (proteasome 20S subunit beta 5)
- Psmb6 (proteasome 20S subunit beta 6)
- Psmb6l1 (proteasome 20S subunit beta 6 like 1)
- Psmb7 (proteasome 20S subunit beta 7)
- Psmc1 (proteasome 26S subunit, ATPase 1)
- Psmc2 (proteasome 26S subunit, ATPase 2)
- Psmc3 (proteasome 26S subunit, ATPase 3)
- Psmc4 (proteasome 26S subunit, ATPase 4)
- Psmc5 (proteasome 26S subunit, ATPase 5)
- Psmc6 (proteasome 26S subunit, ATPase 6)
- Psmd1 (proteasome 26S subunit, non-ATPase 1)
- Psmd11 (proteasome 26S subunit, non-ATPase 11)
- Psmd12 (proteasome 26S subunit, non-ATPase 12)
- Psmd13 (proteasome 26S subunit, non-ATPase 13)
- Psmd14 (proteasome 26S subunit, non-ATPase 14)
- Psmd2 (proteasome 26S subunit ubiquitin receptor, non-ATPase 2)
- Psmd3 (proteasome 26S subunit, non-ATPase 3)
- Psmd6 (proteasome 26S subunit, non-ATPase 6)
- Psmd7 (proteasome 26S subunit, non-ATPase 7)
- Psmd8 (proteasome 26S subunit, non-ATPase 8)
- Rps27a (ribosomal protein S27a)
- Tp53 (tumor protein p53)
- Ubb (ubiquitin B)
- Ubbl1 (ubiquitin B like 1)
- Ubc (ubiquitin C)

Pathway: The role of GTSE1 in G2 M progression after G2 checkpoint
Identifier: R-RNO-8852276.1
